Organism: Homo sapiens
Source: ChEA3 tissue library, upper GI
Content: genes co-expressed with the factor in samples of this tissue

Co-expressed genes (300):
RP3-399J4.2 UBA52P8 RPL30P4 RPS27P27 RP11-256K7.1 RP11-393I2.2 PHF24 AL132640.1 HESX1 KIF28P IGFN1 OR7E29P FDPSP8 AC136612.1 RPL30P12 RP11-159H22.1 RP11-756P10.3 RPL7P50 FBXL9P RP11-95P9.1 OR7E46P PRL RP11-545E8.1 TNNI3K EDEM2
AC073551.1 IRAK4 GPR141 FABP5P2 SDR16C6P RP11-58A11.2 ZKSCAN8 PSTPIP2 EEF1GP8 RPS2P24 XKR7 AP000361.2 EEF1B2P7 RP11-613M10.8 CRBN RP11-261C10.7 PRX RPL7AP34 RP11-734J24.1 RP11-270C12.3 RP11-731J8.1 BRAFP1 APPBP2 ARK2C RPL34
RPL34P6 CTD-2651B20.2 RP11-16E23.4 SCO2 GGT8P RPL5P11 RP11-324J13.1 RP11-151H2.3 RPSAP54 CYB561D2 EEFSEC CDH15 PRKAR1B GHR SURF2 AC004453.8 RP11-106J23.1 KIRREL2 AC005086.2 BMP1 NFRKB RPS7P11 BACE1 ZNF304 KRT8P15
RPL11P5 CNN2P9 GSTM1 RP11-706O15.8 CENPO NPFF RPL5P14 ZSCAN32 LDLRAD3 CYS1 HLA-DRB6 RP11-572F4.1 MAGEE2 SPRY4 TMEM135 RP11-134K1.2 GAPDHP72 MCTS2 FKTN AADACL3 MREG GID4 NANP PGAM1P5 RPL35P2
SNTB1 RP11-674I16.2 RPL23AP65 HRC NDST4 RPL23AP19 NUP133 PIGL L3HYPDH TTLL3 KRT10-AS1 TAFA2 RPS27P20 RPL21P1 PAXBP1 RNF4 DCAF4L2 WDR5 PRDM14 SLC25A46 C2CD4A CLCF1 RPSAP14 FOXL1 TMEM100
TMEM69 LTO1 KDM5C RPL31P63 PMS2CL CCDC102A RP1-96H9.5 BIRC2 SNCG ANKRD20A19P BNIP3P1 CCNE2 DCP1B FAM86B1 ZFYVE28 RP11-747H12.5 CTC-451P13.1 RBM27 UGT3A1 RP11-209M4.1 ZNF415 ST3GAL4 ATAD2B SLCO1C1 EEA1
PLAAT4 EIF3E RBFOX3 RP11-140L24.3 MIOX DZIP1 CCNC SUPT20HL1 RPSA2 RP11-211G3.2 RP11-471L13.3 RP11-353H3.1 ZNF540 FTH1P3 TCTN3 CXorf58 H2BC12 GTF3C2 RPS2P46 RPS18P6 SP2 RP11-295P9.2 HEXB ST13P10 RP11-64K12.1
ODAPH CH507-9B2.5 HSPD1P11 AC073264.10 GPCPD1 TICAM2 ENDOV YES1P1 RP11-15H20.8 RBP4 ALPL KCNK15 ZNF554 RPS4XP2 AKR1E2 SCNN1D TMEM150C H2BC8 TLK2P1 SUN1 CLUHP3 PCTP PPRC1 PMS2P3 OXA1L
MTMR14 RGL1 RPL23P11 MSX2 TMEM223 SMARCA5 NKPD1 PABPC1P11 FTLP6 PARS2 HMGXB3 RADIL ZNF43 FLVCR2 RP11-374M1.9 PGGT1B ZNF559-ZNF177 COA5 ZNF25 AGFG1 ATPSCKMT GFM2 FREM1 RPS7P1 ZKSCAN8P1
CDH12P2 AD000671.6 RPL41 SARS2 CNOT2 RP11-667M19.1 ILKAP TCAP ISY1 MTFR1L RPL41P2 AP000866.1 MADCAM1 RP11-757C15.4 SPON2 TMSB10P2 SMARCA2 MIA NAB1 ARMH3 OCIAD1 SLC9B1 RP11-1016B18.1 SP3 RHOT1
RPL5P29 PRKCE RNF38 OR8B7P NRIP3 RPL29P11 HAS3 RPL21P120 PDE11A NUP85 RPL10AP6 ZNF691 SUN3 RP11-182J1.14 FAM209B CCDC117 PILRA ZNF594 PTPRT RSL24D1 SETBP1 NOL8 RP11-151F5.2 RPL23AP74 RP11-492M23.2
TEX56P RPL32P33 VASH2 TMEM68 EFNB3 PIGU BOLL RIMKLBP2 WBP2NL RPL13AP3 MVB12A AC092933.3 SCN5A CTD-2369P2.12 RP11-804M7.1 CC2D2B SDHAF3 RPL6P7 AIPL1 SDF2 IZUMO2 RPL24P4 SWI5 CHRNA6 ADAM23

Transcription factor: RLF (RLF zinc finger)
